# Ocular toxoplasmosis

Organism: Homo sapiens
Source: Enrichr library Rare Diseases GeneRIF ARCHS4 Predictions
Set type: genes associated with a disease
Resource: https://www.ncbi.nlm.nih.gov/gene/about-generif

Genes (200):
CTSB, STX11, CD163, OASL, LILRB1, TNFAIP8, LITAF, C1QA, NFKB1, MX2, IFIH1, TOM1, FOSL2, SIRPA, IL15RA, TNFSF9, GRN, DUSP2, IFI30, EHD1, RNF19B, SLC43A2, CXCL3, CREG1, CYP27B1,
NFKBIE, EMILIN2, PTGS2, ADGRE2, STAT5A, PRKCD, HCK, MGAT1, TNFRSF1B, TLR2, ITGAX, CH507-9B2.1, PPP1R18, CD274, PFKFB3, CD83, DRAM1, NIPAL4, MSC, CD68, SERPINB2, GADD45B, SOCS3, AC013444.1, RIPK1,
SLAMF1, TRIM25, TYMP, IL6, CD80, BCL3, PLAUR, MMP9, FCER1G, RP11-12A2.1, MAPKAPK2, MYO9B, C5AR1, INSIG1, NINJ1, ZNFX1, ADA2, MMP19, PSAP, TICAM1, SOCS1, CEBPB, ELL, MOB3C, ABTB2,
CCR1, CMPK2, GM2A, CCR5, C1QC, CASP5, IFNGR2, SBNO2, CLCF1, GBP1, HELZ2, IRAK2, TRAF1, FTL, IER3, DOT1L, HCAR2, LACTB, FNIP2, MAN2B1, DHX58, TRIP10, RASL11A, UNC93B1, NEURL3,
LILRB3, TAP1, IFIT2, OAS2, GCH1, CCL3, SPSB1, CD40, PIK3AP1, PLEKHO2, GBP2, IRF7, EPOP, LILRB5, LILRB4, AQP9, TNIP3, ISG20, ARHGAP31, LYN, IL1B, DUSP5, SOD2, PILRA, IL10,
AMPD3, PARP12, FCGRT, ICAM1, GPR132, RAB7B, NCF2, FLVCR2, LILRB2, VAV1, OGFR, BCL2A1, LCP2, CTSZ, LGMN, NFKB2, KMO, TNIP1, C3AR1, CXCL8, MAP2K3, SQOR, TNFAIP2, PLEKHO1, IL10RA,
CXCL16, SLAMF7, RSAD2, LILRA3, PIM3, RELB, GPR84, SRC, ACOD1, CXCL2, STAB1, METRNL, FOLR2, IL27, IL1RN, USP12, ADPRH, SIGLEC1, ACSL1, PTPN1, TYROBP, BATF2, ADORA2A, SLC15A3, NPL,
CCRL2, OSCAR, COXFA4L3, IFIT3, ZC3H12A, SLC2A6, MAP3K8, IRF5, FFAR3, CLEC4E, LGALS9, OLR1, CD4, PML, CSF3, CCL3L3, SPHK1, PIK3R5, B4GALT5, KCNN4, SIGLEC9, GRAMD1A, CHMP4B, TNF, IFI35
